Organism: Homo sapiens
Source: Harmonizome dataset GeneSigDB Published Gene Signatures
Set type: PubMedID
Association: gene-PubMedID associations by PubMedID of publication reporting gene signature
Measurement: association by data aggregation

Genes (17):
- IMPDH2 (inosine monophosphate dehydrogenase 2)
- P4HTM (prolyl 4-hydroxylase, transmembrane)
- AGRN (agrin)
- SSH3 (slingshot protein phosphatase 3)
- JUP (junction plakoglobin)
- KRT7 (keratin 7)
- PPP1R14B (protein phosphatase 1 regulatory inhibitor subunit 14B)
- FABP6 (fatty acid binding protein 6)
- LMNA (lamin A/C)
- ACY1 (aminoacylase 1)
- PTPRF (protein tyrosine phosphatase receptor type F)
- HMGA1 (high mobility group AT-hook 1)
- SDC1 (syndecan 1)
- KRT8 (keratin 8)
- TRAK1 (trafficking kinesin protein 1)
- GRSF1 (G-rich RNA sequence binding factor 1)
- FAT1 (FAT atypical cadherin 1)

Gene list: 16265353-Table1
Study: PMID:16265353
Link: http://genesigdb.org/genesigdb/signaturedetail.jsp?signatureId=16265353-Table1
